# Postnatal Asphyxia

Organism: Homo sapiens
Source: Enrichr library GeDiPNet 2023
Set type: genes associated with a disease
Resource: http://gedipnet.bicnirrh.res.in/

Genes (17):
BIN1, BRAF, CAT, CDK13, COL1A1, DNM2, FBN1, MTMR14, MYF6, PSEN1, PSEN2, PTGS2, RNF168, RYR1, SHPK, SOD1, SOD2
